# quinisocaine

Organism: Homo sapiens
Source: Probes & Drugs

Targets (9):
- ABCB11 (ATP binding cassette subfamily B member 11): biochemical pActivity 4.16
- AMPC: biochemical pActivity 4.05
- CYP1A2 (cytochrome P450 family 1 subfamily A member 2): biochemical pActivity 7.1
- CYP2D6 (cytochrome P450 family 2 subfamily D member 6 (gene/pseudogene)): biochemical pActivity 5.7
- LEF: biochemical pActivity 5.4
- LMNA (lamin A/C): biochemical pActivity 7.1
- SCN1A (sodium voltage-gated channel alpha subunit 1): biochemical pActivity 5.47
- SCN2A (sodium voltage-gated channel alpha subunit 2): biochemical pActivity 5.47
- SCN3A (sodium voltage-gated channel alpha subunit 3): biochemical pActivity 5.47
